GO term: Golgi organization
Species: Caenorhabditis elegans
Database: Gene Ontology annotations
Description: A process that is carried out at the cellular level which results in the assembly, arrangement of constituent parts, or disassembly of the Golgi apparatus.
Identifier: GO:0007030
Synonyms: Golgi apparatus organization; Golgi organisation
Parent terms: is a organelle organization; part of endomembrane system organization
Child terms with annotated genes: vesicle fusion with Golgi apparatus (5); Golgi inheritance (1); Golgi reassembly (1)
Aspect: biological process
Evidence codes: IBA biological aspect of ancestor; IEA electronic annotation; ISS sequence or structural similarity

Genes annotated directly (4):
- cogc-2 (Conserved oligomeric Golgi complex subunit 2): involved in, IEA; IBA
- golg-5 (Golgin-84): involved in, IEA; ISS; IBA
- R12B2.2 (Golgin-45): involved in, IEA; IBA
- Y42H9AR.1 (PDZ GRASP-type domain-containing protein): involved in, IBA; IEA

Genes annotated directly: involved in, IBA (27):
C26C6.9, C47D12.2, C56A3.8, cogc-4, cogc-6, epg-3, gbf-1, golg-2, hid-1, hrg-10, hrg-9, pkhm-2, sel-9, sft-4, sql-1, T02E1.7, tat-2, tbc-20, tmed-1, tmed-10, tmed-12, tmed-13, tmed-3, tmed-4, vps-51,
Y47G6A.18, ZC8.6

Further genes annotated to more specific terms (6):
sec-22 uso-1 vti-1 ccm-3 Y60A3A.19 F32D8.14
